Disease: familial encephalopathy with neuroserpin inclusion bodies
Species: Danio rerio
Database: Alliance of Genome Resources disease annotations
Description: A neurodegenerative disease that is characterized by intraneuronal inclusions of mutant neuroserpin resulting in progressive encephalopathy, dementia and seizures and has material basis in a mutation in the SERPINI1 gene inherited in an in autosomal dominant pattern.
Identifier: DOID:0050831
Synonyms: familial dementia with neuroserpin inclusion bodies; familial encephalopathy with Collins bodies; FENIB; SERPINI1-related disorder
Parent terms: is a autosomal dominant disease; is a Nervous System Heredodegenerative Disorders; is a Myoclonic Epilepsies
Evidence codes: IEA electronic annotation

Associated genes (8):
- serpinb14 (serpin peptidase inhibitor, clade B (ovalbumin), member 14): implicated via orthology, IEA based on srp-2 (Cel)
- serpinb1l3 (serpin peptidase inhibitor, clade B (ovalbumin), member 1, like 3): implicated via orthology, IEA based on srp-2 (Cel)
- serpinc1 (serpin peptidase inhibitor, clade C (antithrombin), member 1): implicated via orthology, IEA based on srp-2 (Cel)
- serpine2 (serpin peptidase inhibitor, clade E (nexin, plasminogen activator inhibitor type 1), member 2): implicated via orthology, IEA based on srp-2 (Cel)
- serpinf2b (serpin peptidase inhibitor, clade F (alpha-2 antiplasmin, pigment epithelium derived factor), member 2b): implicated via orthology, IEA based on srp-2 (Cel)
- serping1 (serpin peptidase inhibitor, clade G (C1 inhibitor), member 1): implicated via orthology, IEA based on srp-2 (Cel)
- serpini1 (serpin peptidase inhibitor, clade I (neuroserpin), member 1): implicated via orthology, IEA based on SERPINI1 (Hsa), Serpini1 (Mmu), srp-2 (Cel)
- zgc:113828 (zgc:113828): implicated via orthology, IEA based on srp-2 (Cel)
